Organism: Drosophila melanogaster
Source: Alliance of Genome Resources curated wild-type expression (part 2 of 2)

Genes expressed here, continued:
- ImpE1: (embryonic stage 16, RNA in situ); (embryonic stage 15, RNA in situ); 2 more
- ImpE2: (embryonic stage 14, RNA in situ); (embryonic stage 15, RNA in situ); 2 more
- in: (embryonic stage 16, RNA in situ); (embryonic stage 15, RNA in situ); 2 more
- Inx2 (Innexin 2): (embryonic stage 13, RNA in situ); (embryonic stage 16, RNA in situ); 2 more
- Inx3: (embryonic stage 13, RNA in situ); (embryonic stage 14, RNA in situ); 2 more
- IP3K2: (embryonic stage 15, RNA in situ); (embryonic stage 16, RNA in situ); 2 more
- Ip6k: (embryonic stage 16, RNA in situ); (embryonic stage 14, RNA in situ); 2 more
- janA: (embryonic stage 15, RNA in situ); (embryonic stage 16, RNA in situ); 2 more
- jbug (jitterbug): (embryonic stage 13, RNA in situ); (embryonic stage 15, RNA in situ); 2 more
- Jhbp2: (embryonic stage 14, RNA in situ); (embryonic stage 15, RNA in situ); 2 more
- Jheh2: (embryonic stage 16, RNA in situ); (embryonic stage 15, RNA in situ); 2 more
- Kank: (embryonic stage 15, RNA in situ); (embryonic stage 14, RNA in situ); 2 more
- KdelR: (embryonic stage 14, RNA in situ); (embryonic stage 15, RNA in situ); 2 more
- kek5: (embryonic stage 13, RNA in situ); (embryonic stage 14, RNA in situ); 2 more
- ken: (embryonic stage 13, RNA in situ); (embryonic stage 16, RNA in situ); 3 more
- kkv: (embryonic stage 16, RNA in situ); (embryonic stage 13, RNA in situ); 2 more
- Klc: (embryonic stage 14, RNA in situ); (embryonic stage 13, RNA in situ); 2 more
- kmr: (embryonic stage 13, RNA in situ); (embryonic stage 15, RNA in situ); 2 more
- kni: (embryonic stage 11, RNA in situ) PMID:11696329
- knk: (embryonic stage 15, RNA in situ); (embryonic stage 13, RNA in situ); 2 more
- knrl: (embryonic stage 14, RNA in situ); (embryonic stage 13, RNA in situ); 2 more
- koi: (embryonic stage 15, RNA in situ); (embryonic stage 14, RNA in situ); 2 more
- kune: (embryonic stage 15, RNA in situ); (embryonic stage 16, RNA in situ); 2 more
- l(1)G0320: (embryonic stage 14, RNA in situ); (embryonic stage 16, RNA in situ); 2 more
- l(2)k01209: (embryonic stage 13, RNA in situ); (embryonic stage 16, RNA in situ); 2 more
- Lac: (embryonic stage 15, RNA in situ); (embryonic stage 14, RNA in situ); 2 more
- LanA: (embryonic stage 14, RNA in situ); (embryonic stage 13, RNA in situ); 2 more
- link: (embryonic stage 14, RNA in situ); (embryonic stage 16, RNA in situ); 2 more
- Lipt1: (embryonic stage 14, RNA in situ); (embryonic stage 16, RNA in situ); 2 more
- Lis-1: (embryonic stage 16, RNA in situ); (embryonic stage 13, RNA in situ); 2 more
- Lmpt: (embryonic stage 13, RNA in situ); (embryonic stage 14, RNA in situ); 2 more
- lqfR: (embryonic stage 16, RNA in situ); (embryonic stage 15, RNA in situ); 2 more
- mars: (embryonic stage 11, RNA in situ) PMID:15261830; (embryonic stage 8, RNA in situ) PMID:15261830; 5 more
- mav: (embryonic stage 12, RNA in situ) PMID:10906462; (embryonic stage 11, RNA in situ) PMID:10906462
- Mcr: (embryonic stage 10, RNA in situ) PMID:24496626; (late extended germ band stage, RNA in situ) PMID:24496626; 8 more
- Med: (embryonic stage 15, RNA in situ); (embryonic stage 16, RNA in situ); 2 more
- mew: (embryonic stage 16, RNA in situ); (embryonic stage 15, RNA in situ); 2 more
- MFS3: (embryonic stage 14, RNA in situ); (embryonic stage 16, RNA in situ); 2 more
- mgl (Megalin): (embryonic stage 16, RNA in situ); (embryonic stage 15, RNA in situ); 2 more
- Mhc: (embryonic stage 16, immunohistochemistry) PMID:14998929; (embryonic stage 12, immunohistochemistry) PMID:14998929; 5 more
- Mhcl: (embryonic stage 15, RNA in situ); (embryonic stage 14, RNA in situ); 2 more
- MICAL-like: (embryonic stage 16, RNA in situ); (embryonic stage 13, RNA in situ); 2 more
- miple2: (embryonic stage 16, RNA in situ); (embryonic stage 15, RNA in situ); 2 more
- Mipp1: (embryonic stage 16, RNA in situ); (embryonic stage 14, RNA in situ); 2 more
- mir-12: (early extended germ band stage, RNA in situ) PMID:16330759; (embryonic stage 10, RNA in situ) PMID:16330759; 3 more
- mir-283: (embryonic stage 10, RNA in situ) PMID:16330759; (embryonic stage 9, RNA in situ) PMID:16330759; 3 more
- mir-304: (early extended germ band stage, RNA in situ) PMID:16330759; (embryonic stage 8, RNA in situ) PMID:16330759; 3 more
- mir-31a: (embryonic stage 9, RNA in situ) PMID:16330759; (embryonic stage 10, RNA in situ) PMID:16330759; 3 more
- Mkp3: (embryonic stage 16, RNA in situ); (embryonic stage 15, RNA in situ); 2 more
- mld: (embryonic stage 15, RNA in situ); (embryonic stage 16, RNA in situ); 2 more
- Moe: (embryonic stage 16, RNA in situ); (embryonic stage 13, RNA in situ); 2 more
- mRpL2 (mitochondrial ribosomal protein L2): (embryonic stage 14, RNA in situ); (embryonic stage 13, RNA in situ); 2 more
- mthl9 (methuselah-like 9): (embryonic stage 16, RNA in situ); (embryonic stage 15, RNA in situ); 2 more
- Mtpbeta: (embryonic stage 14, RNA in situ); (embryonic stage 16, RNA in situ); 2 more
- Mvk: (embryonic stage 16, RNA in situ); (embryonic stage 13, RNA in situ); 2 more
- Myo31DF: (embryonic stage 16, RNA in situ); (embryonic stage 14, RNA in situ); 2 more
- neo: (embryonic stage 14, RNA in situ); (embryonic stage 13, RNA in situ); 2 more
- Nhe2: (embryonic stage 16, RNA in situ); (embryonic stage 13, RNA in situ); 2 more
- NHP2: (embryonic stage 13, RNA in situ); (embryonic stage 14, RNA in situ); 2 more
- nolo: (embryonic stage 13, RNA in situ); (embryonic stage 14, RNA in situ); 2 more
- Nost: (embryonic stage 16, RNA in situ); (embryonic stage 14, RNA in situ); 2 more
- nrv1: (embryonic stage 15, RNA in situ); (embryonic stage 14, RNA in situ); 2 more
- nrv2: (embryonic stage 13, RNA in situ); (embryonic stage 15, RNA in situ); 2 more
- nub: (embryonic stage 13, RNA in situ); (embryonic stage 15, RNA in situ); 2 more
- nw: (embryonic stage 13, RNA in situ); (embryonic stage 15, RNA in situ); 2 more
- nyo: (embryonic stage 15, RNA in situ); (embryonic stage 13, RNA in situ); 2 more
- odd: (embryonic stage 14, RNA in situ); (embryonic stage 16, RNA in situ); 2 more
- ogre (optic ganglion reduced): (embryonic stage 16, RNA in situ); (embryonic stage 14, RNA in situ); 2 more
- ome: (embryonic stage 16, RNA in situ); (embryonic stage 14, RNA in situ); 2 more
- Optix: (embryonic stage 13, RNA in situ); (embryonic stage 16, RNA in situ); 2 more
- Osi17: (embryonic stage 16, RNA in situ); (embryonic stage 15, RNA in situ); 2 more
- Osi2: (embryonic stage 14, RNA in situ); (embryonic stage 16, RNA in situ); 2 more
- Osi24: (embryonic stage 15, RNA in situ); (embryonic stage 16, RNA in situ); 2 more
- Osi6: (embryonic stage 13, RNA in situ); (embryonic stage 16, RNA in situ); 2 more
- osp: (embryonic stage 16, RNA in situ); (embryonic stage 14, RNA in situ); 2 more
- p115: (embryonic stage 15, RNA in situ); (embryonic stage 16, RNA in situ); 2 more
- p120ctn: (embryonic stage, immunohistochemistry) PMID:12551951
- P58IPK: (embryonic stage 14, RNA in situ); (embryonic stage 15, RNA in situ); 2 more
- Pal1: (embryonic stage 16, RNA in situ); (embryonic stage 13, RNA in situ); 2 more
- PAPLA1: (embryonic stage 13, RNA in situ); (embryonic stage 15, RNA in situ); 2 more
- pasi1: (embryonic stage 14, RNA in situ); (embryonic stage 13, RNA in situ); 2 more
- Pbgs: (embryonic stage 13, RNA in situ); (embryonic stage 16, RNA in situ); 2 more
- Pcl: (embryonic stage 15, RNA in situ); (embryonic stage 14, RNA in situ); 2 more
- pdgy: (embryonic stage 13, RNA in situ); (embryonic stage 14, RNA in situ); 2 more
- Pdss2: (embryonic stage 16, RNA in situ); (embryonic stage 15, RNA in situ); 2 more
- Pex11c: (embryonic stage 13, RNA in situ); (embryonic stage 15, RNA in situ); 2 more
- Pgant1: (embryonic stage 14, RNA in situ); (embryonic stage 15, RNA in situ); 2 more
- Pgant7: (embryonic stage 13, RNA in situ); (embryonic stage 14, RNA in situ); 2 more
- Phk-3: (embryonic stage 15, RNA in situ); (embryonic stage 13, RNA in situ); 2 more
- Pif1A: (embryonic stage 16, RNA in situ); (embryonic stage 15, RNA in situ); 2 more
- pip: (embryonic stage 14, RNA in situ); (embryonic stage 15, RNA in situ); 2 more
- Pitslre: (embryonic stage 15, RNA in situ); (embryonic stage 14, RNA in situ); 2 more
- ple: (embryonic stage 13, RNA in situ); (embryonic stage 16, RNA in situ); 2 more
- PNUTS: (embryonic stage 10, RNA in situ) PMID:24204300
- porin: (embryonic stage 13, RNA in situ); (embryonic stage 15, RNA in situ); 2 more
- prage: (embryonic stage 15, RNA in situ); (embryonic stage 16, RNA in situ); 2 more
- Prat (Phosphoribosylamidotransferase): (embryonic stage 14, RNA in situ); (embryonic stage 16, RNA in situ); 2 more
- Prx2: (embryonic stage 13, RNA in situ); (embryonic stage 15, RNA in situ); 2 more
- ps: (embryonic stage 16, RNA in situ); (embryonic stage 13, RNA in situ); 2 more
- pths: (embryonic stage 15, RNA in situ); (embryonic stage 16, RNA in situ); 2 more
- Pvf2: (embryonic stage 14, RNA in situ) PMID:11955438; (embryonic stage 14, RNA in situ); 10 more
- Pvf3: (embryonic stage 13, RNA in situ) PMID:11955438; (embryonic stage 12, RNA in situ) PMID:11955438; 6 more
- pyd: (embryonic stage 14, RNA in situ); (embryonic stage 16, RNA in situ); 2 more
- qsm: (embryonic stage 14, RNA in situ); (embryonic stage 16, RNA in situ); 2 more
- Qsox1: (embryonic stage 15, RNA in situ); (embryonic stage 14, RNA in situ); 2 more
- qua: (embryonic stage 14, RNA in situ); (embryonic stage 16, RNA in situ); 2 more
- Rab23: (embryonic stage 13, RNA in situ); (embryonic stage 15, RNA in situ); 2 more
- RagC-D: (embryonic stage 13, RNA in situ); (embryonic stage 16, RNA in situ); 2 more
- rau: (embryonic stage 15, RNA in situ); (embryonic stage 14, RNA in situ); 2 more
- Rbf: (embryonic stage 15, RNA in situ); (embryonic stage 13, RNA in situ); 2 more
- Rcd6: (embryonic stage 14, RNA in situ); (embryonic stage 15, RNA in situ); 2 more
- rg: (embryonic stage 16, RNA in situ); (embryonic stage 14, RNA in situ); 2 more
- rho: (embryonic stage 15, in situ reporter) PMID:12646129; (late extended germ band stage, in situ reporter) PMID:12646129; 12 more
- RhoGEF64C (Rho guanine nucleotide exchange factor at 64C): (embryonic stage 15, RNA in situ); (embryonic stage 13, RNA in situ); 2 more
- RhoU: (embryonic stage 14, RNA in situ); (embryonic stage 15, RNA in situ); 2 more
- rib: (embryonic stage 16, RNA in situ); (embryonic stage 13, RNA in situ); 2 more
- RpL3: (embryonic stage 13, RNA in situ); (embryonic stage 15, RNA in situ); 2 more
- rpr: (embryonic stage 15, RNA in situ); (embryonic stage 16, RNA in situ); 2 more
- RpS15Ab: (embryonic stage 14, RNA in situ); (embryonic stage 15, RNA in situ); 2 more
- Rsod: (embryonic stage 14, RNA in situ); (embryonic stage 13, RNA in situ); 2 more
- rtet: (embryonic stage 15, RNA in situ); (embryonic stage 14, RNA in situ); 2 more
- Rtnl1: (embryonic stage 14, RNA in situ); (embryonic stage 13, RNA in situ); 2 more
- SAK: (embryonic stage 13, RNA in situ); (embryonic stage 14, RNA in situ); 2 more
- Sans (Scaffold protein containing ankyrin repeats and SAM domain): (embryonic stage 16, RNA in situ); (embryonic stage 13, RNA in situ); 2 more
- Sarm: (embryonic stage 15, RNA in situ); (embryonic stage 16, RNA in situ); 2 more
- scat: (embryonic stage 16, RNA in situ); (embryonic stage 14, RNA in situ); 2 more
- scramb2 (scramblase 2): (embryonic stage 13, RNA in situ); (embryonic stage 15, RNA in situ); 2 more
- scrib: (embryonic stage 14, RNA in situ); (embryonic stage 15, RNA in situ); 2 more
- Sdc: (embryonic stage 15, RNA in situ); (embryonic stage 16, RNA in situ); 2 more
- Sec23 (Secretory 23): (embryonic stage 13, RNA in situ); (embryonic stage 15, RNA in situ); 2 more
- Sec61alpha: (embryonic stage 15, RNA in situ); (embryonic stage 16, RNA in situ); 2 more
- Sec61beta: (embryonic stage 14, RNA in situ); (embryonic stage 13, RNA in situ); 2 more
- Sema2a: (embryonic stage 15, RNA in situ); (embryonic stage 13, RNA in situ); 2 more
- Sema5c: (embryonic stage 16, RNA in situ); (embryonic stage 13, RNA in situ); 2 more
- Septin2: (embryonic stage 16, RNA in situ); (embryonic stage 13, RNA in situ); 2 more
- SERCA: (embryonic stage 15, RNA in situ); (embryonic stage 13, RNA in situ); 2 more
- serp: (embryonic stage 16, RNA in situ); (embryonic stage 13, RNA in situ); 2 more
- sgl: (embryonic stage 14, RNA in situ); (embryonic stage 13, RNA in situ); 2 more
- Shark: (embryonic stage 14, RNA in situ) PMID:10716948; (embryonic stage 13, RNA in situ) PMID:10716948; 2 more
- shg: (embryonic stage 13, RNA in situ); (embryonic stage 16, RNA in situ); 2 more
- Shrm: (embryonic stage 13, RNA in situ); (embryonic stage 16, RNA in situ); 2 more
- sim: (late extended germ band stage, immunohistochemistry) PMID:12646129; (embryonic stage 14, in situ reporter) PMID:12646129; 14 more
- sinu: (embryonic stage 15, RNA in situ); (embryonic stage 13, RNA in situ); 2 more
- sip3: (embryonic stage 13, RNA in situ); (embryonic stage 15, RNA in situ); 2 more
- slbo: (embryonic stage 16, RNA in situ) PMID:1459454; (embryonic stage 15, immunohistochemistry) PMID:1459454; 2 more
- smash: (embryonic stage 16, RNA in situ); (embryonic stage 15, RNA in situ); 2 more
- snu: (embryonic stage 15, RNA in situ); (embryonic stage 16, RNA in situ); 2 more
- Snx1: (embryonic stage 14, RNA in situ); (embryonic stage 15, RNA in situ); 2 more
- sordd1: (embryonic stage 14, RNA in situ); (embryonic stage 15, RNA in situ); 2 more
- spi: (embryonic stage 15, RNA in situ); (embryonic stage 13, RNA in situ); 2 more
- spict: (embryonic stage 14, RNA in situ) PMID:17220882
- spir: (embryonic stage 15, RNA in situ); (embryonic stage 16, RNA in situ); 2 more
- Spn100A (Serpin 100A): (embryonic stage 13, RNA in situ); (embryonic stage 14, RNA in situ); 2 more
- Spn42Da: (embryonic stage 13, RNA in situ); (embryonic stage 15, RNA in situ); 2 more
- Spn42De: (embryonic stage 16, RNA in situ); (embryonic stage 15, RNA in situ); 2 more
- Spn88Ea: (embryonic stage 13, RNA in situ); (embryonic stage 15, RNA in situ); 2 more
- sprt (sprite): (embryonic stage 15, RNA in situ); (embryonic stage 13, RNA in situ); 2 more
- spz: (embryonic stage 13, RNA in situ); (embryonic stage 14, RNA in situ); 2 more
- SREBP: (embryonic stage 15, RNA in situ); (embryonic stage 14, RNA in situ); 2 more
- Srp19: (embryonic stage 13, RNA in situ); (embryonic stage 14, RNA in situ); 2 more
- Srp68: (embryonic stage 16, RNA in situ); (embryonic stage 13, RNA in situ); 2 more
- St1: (embryonic stage 15, RNA in situ); (embryonic stage 16, RNA in situ); 2 more
- su(Hw): (embryonic stage 15, RNA in situ); (embryonic stage 13, RNA in situ); 2 more
- Surf4: (embryonic stage 13, RNA in situ); (embryonic stage 15, RNA in situ); 2 more
- Syx17 (Syntaxin 17): (embryonic stage 16, RNA in situ); (embryonic stage 14, RNA in situ); 2 more
- Tailor: (embryonic stage 15, RNA in situ); (embryonic stage 14, RNA in situ); 2 more
- tal-1A: (embryonic stage 15, RNA in situ); (embryonic stage 13, RNA in situ); 2 more
- tal-2A: (embryonic stage 15, RNA in situ); (embryonic stage 13, RNA in situ); 2 more
- tal-3A: (embryonic stage 16, RNA in situ); (embryonic stage 15, RNA in situ); 2 more
- tal-AA: (embryonic stage 16, RNA in situ); (embryonic stage 15, RNA in situ); 2 more
- Tapdelta: (embryonic stage 15, RNA in situ); (embryonic stage 16, RNA in situ); 2 more
- TBC1D23: (embryonic stage 16, RNA in situ); (embryonic stage 14, RNA in situ); 2 more
- Tdc1: (embryonic stage 14, RNA in situ); (embryonic stage 13, RNA in situ); 2 more
- tko: (embryonic stage 14, RNA in situ); (embryonic stage 16, RNA in situ); 2 more
- tkv: (embryonic stage 16, RNA in situ); (embryonic stage 13, RNA in situ); 2 more
- Tm1: (embryonic stage 15, RNA in situ); (embryonic stage 14, RNA in situ); 2 more
- Tmem214: (embryonic stage 15, RNA in situ); (embryonic stage 14, RNA in situ); 2 more
- Tmhs: (embryonic stage 16, RNA in situ); (embryonic stage 15, RNA in situ); 2 more
- tmod: (embryonic stage 16, RNA in situ); (embryonic stage 14, RNA in situ); 2 more
- Tpc1: (embryonic stage 14, RNA in situ); (embryonic stage 16, RNA in situ); 2 more
- TppII: (embryonic stage 16, RNA in situ); (embryonic stage 15, RNA in situ); 2 more
- trbd: (embryonic stage 15, RNA in situ); (embryonic stage 14, RNA in situ); 2 more
- Trl: (embryonic stage 16, RNA in situ); (embryonic stage 15, RNA in situ); 2 more
- Tsf2: (embryonic stage 13, RNA in situ); (embryonic stage 15, RNA in situ); 2 more
- Tsp42Ea: (embryonic stage 16, RNA in situ); (embryonic stage 13, RNA in situ); 2 more
- Tsp42Ee: (embryonic stage 13, RNA in situ); (embryonic stage 16, RNA in situ); 2 more
- Tsp66E: (embryonic stage 13, RNA in situ); (embryonic stage 16, RNA in situ); 2 more
- ttk: (embryonic stage 13, RNA in situ); (embryonic stage 16, RNA in situ); 2 more
- TTLL15: (embryonic stage 16, RNA in situ); (embryonic stage 13, RNA in situ); 2 more
- tup: (embryonic stage 16, RNA in situ); (embryonic stage 13, RNA in situ); 2 more
- tw: (embryonic stage 16, RNA in situ); (embryonic stage 15, RNA in situ); 2 more
- TwdlC: (embryonic stage 13, RNA in situ); (embryonic stage 14, RNA in situ); 2 more
- twi: (embryonic stage 13, RNA in situ); (embryonic stage 14, RNA in situ); 2 more
- twr: (embryonic stage 16, RNA in situ); (embryonic stage 14, RNA in situ); 2 more
- Uba5: (embryonic stage 13, RNA in situ); (embryonic stage 16, RNA in situ); 2 more
- Ufc1: (embryonic stage 14, RNA in situ); (embryonic stage 13, RNA in situ); 2 more
- Unc-115a: (embryonic stage 12, RNA in situ) PMID:17505850
- Usp12-46 (Ubiquitin-specific protease 12/46): (embryonic stage 15, RNA in situ); (embryonic stage 14, RNA in situ); 2 more
- vari: (embryonic stage 14, RNA in situ); (embryonic stage 16, RNA in situ); 2 more
- Vdup1: (embryonic stage 16, RNA in situ); (embryonic stage 13, RNA in situ); 2 more
- VhaAC39-1: (embryonic stage 14, RNA in situ); (embryonic stage 13, RNA in situ); 2 more
- Vinc: (embryonic stage 15, RNA in situ); (embryonic stage 16, RNA in situ); 2 more
- vn: (embryonic stage 15, RNA in situ) PMID:12646129; (embryonic stage 13, RNA in situ) PMID:12646129; 5 more
- Wdr62: (embryonic stage 13, RNA in situ); (embryonic stage 15, RNA in situ); 2 more
- wgn: (embryonic stage 14, RNA in situ); (embryonic stage 13, RNA in situ); 2 more
- Wnt4: (embryonic stage 13, RNA in situ); (embryonic stage 14, RNA in situ); 2 more
- Wnt6: (embryonic stage 13, RNA in situ) PMID:11335117; (embryonic stage 16, RNA in situ) PMID:11335117; 2 more
- wtrw: (embryonic stage 16, RNA in situ); (embryonic stage 14, RNA in situ); 2 more
- wun: (embryonic stage 15, RNA in situ); (embryonic stage 16, RNA in situ); 2 more
- wus: (embryonic stage 16, RNA in situ); (embryonic stage 13, RNA in situ); 2 more
- yellow-b: (embryonic stage 14, RNA in situ); (embryonic stage 13, RNA in situ); 2 more
- yellow-e3: (embryonic stage 14, RNA in situ); (embryonic stage 16, RNA in situ); 2 more

Further genes annotated to more specific terms (261):
Acsx4, AdamTS-B, AnxB11, aos, Asciz, AsnRS-m, ASPP, Awh, B-H1, bab2, babos, bmm, boly, bowl, bru3, CCT3, Cda4, Cda5, CG10208, CG10211, CG10359, CG10413, CG10657, CG11147, CG11200,
CG11836, CG12268, CG12746, CG13217, CG13297, CG13627, CG1440, CG14511, CG14860, CG14968, CG14995, CG15080, CG15212, CG15239, CG1532, CG1663, CG16959, CG17321, CG17600, CG1806, CG2157, CG30440, CG3097, CG31036, CG31145,
CG31344, CG31523, CG32137, CG3257, CG32694, CG32855, CG33111, CG3376, CG3777, CG4115, CG41520, CG42331, CG43366, CG43386, CG44085, CG4440, CG4576, CG4829, CG5282, CG5541, CG5966, CG6118, CG6484, CG6739, CG6847,
CG7080, CG7299, CG7432, CG7724, CG8089, CG8180, CG8568, CG8668, CG9083, CG9300, CG9400, CG9689, cher, ckn, cnc, Coop, cpo, Cpr23B, Cpr49Ac, Cpr49Ae, Cpr51A, Cpr66D, crim, croc, cwo,
Cyp301a1, Cyp305a1, cyr, D, Dap160, dar1, dmrt99B, dnd, Dp1, dpy, drm, Dyro, dysf, e, E(spl)m7-HLH, EbpIII, ect, Egfrap, Eglp4, eIF2Bdelta, Elovl7, en, ERp60, Exn, eya,
Fatp2, Fbxl7, fd102C, Fdx2, foxo, ftz-f1, Fur1, fzo, Gbeta13F, Gdap1, Gdh, gem, Gfrl, GlcAT-I, Gld, glob1, grn, Grp170, gsb, gsb-n, Hexo1, hoka, Idh, ihog, ImpL1,
inv, jim, Jupiter, Kdsr, ko, kraken, KrT95D, kst, l(1)G0289, l(3)B9-3-53, LamC, Lcp65Ac, Lim1, Lip1, Meltrin, Mes2, mey, mid, mtg, Muc11A, Mvd, N, nAChRbeta3, nahoda, NC2beta,
nclb, Nep2, Npc2b, Nt5b, oaf, Oatp33Eb, Obp56a, obst-A, obst-B, oc, OdsH, Osi14, Osi7, Osi9, out, pdm2, Pdp1, Pgant5, Pka-R2, Pld, pnt, pot, Poxm, Ppa, PpD3,
prd, pros, pxb, QC, qless, qtc, ranshi, rdx, reb, retn, ringer, Rip11, RnrS, rols, Rop, sand, sano, sbb, scro, Sec24CD, Sec63, Ser, slp1, slp2, Socs36E,
sog, Sox21b, Spec2, Spn27A, spz5, St3, St4, Stt3B, stv, Svil, Targ2, TfAP-2, tld, toe, tra2, TRAM, trn, trol, Tsp, Tsp42Ej, Tsp42El, Tsp74F, tutl, TwdlE, TwdlT,
Ube4A, Vajk2, Vajk4, vri, Vsx1, wg, wrm1, wrm2, Xbp1, Zasp52, zld

Structure: embryonic foregut
Foregut of the embryo.
Identifier: FBbt:00005606
Parent terms: is a foregut; is a anterior ectoderm derivative; part of presumptive embryonic/larval digestive system
Child terms with annotated genes: embryonic esophagus (200); embryonic hypopharynx (340); embryonic epipharynx (323); embryonic foregut sensory structure (43)
